GO term: ephrin receptor binding
Species: Xenopus laevis
Database: Gene Ontology annotations
Description: Binding to an ephrin receptor.
Identifier: GO:0046875
Synonyms: Eph receptor binding
Parent terms: is a signaling receptor binding
Aspect: molecular function
Evidence codes: IDA direct assay; IEA electronic annotation

Genes annotated directly (1):
- dvl2.L (dishevelled segment polarity protein 2 L homeolog): enables, IDA PMID:12574121

Genes annotated directly: enables, IEA (9):
efna1.L, efna1.S, efna3.L, efna4.L, efna5.L, efna5.S, efnb1.L, efnb2.L, efnb2.S
